microRNA set: regulation of cell migration involved in sprouting angiogenesis (GO:0090049)
Species: Homo sapiens
Database: miEAA, GO Annotations indirect mature

microRNAs (103):
hsa-miR-101-3p hsa-miR-103a-3p hsa-miR-107 hsa-miR-1206 hsa-miR-1276 hsa-miR-1284 hsa-miR-1305 hsa-miR-132-3p hsa-miR-140-5p hsa-miR-144-3p hsa-miR-1468-3p hsa-miR-152-3p hsa-miR-152-5p hsa-miR-155-5p hsa-miR-15a-5p hsa-miR-15b-5p hsa-miR-16-5p hsa-miR-181c-3p hsa-miR-186-5p hsa-miR-192-5p hsa-miR-195-3p hsa-miR-195-5p hsa-miR-196a-3p hsa-miR-1976 hsa-miR-199a-3p
hsa-miR-199b-3p hsa-miR-203a-3p hsa-miR-205-3p hsa-miR-215-5p hsa-miR-222-5p hsa-miR-2278 hsa-miR-25-3p hsa-miR-26b-3p hsa-miR-302a-5p hsa-miR-3122 hsa-miR-3129-5p hsa-miR-3148 hsa-miR-3153 hsa-miR-32-5p hsa-miR-3529-3p hsa-miR-363-3p hsa-miR-367-3p hsa-miR-3671 hsa-miR-3686 hsa-miR-3691-3p hsa-miR-376a-3p hsa-miR-376b-3p hsa-miR-3913-5p hsa-miR-3927-3p hsa-miR-3935
hsa-miR-424-5p hsa-miR-4291 hsa-miR-4310 hsa-miR-450a-1-3p hsa-miR-451b hsa-miR-4524a-5p hsa-miR-4524b-5p hsa-miR-4643 hsa-miR-4659a-3p hsa-miR-4659b-3p hsa-miR-466 hsa-miR-4668-5p hsa-miR-4670-3p hsa-miR-4729 hsa-miR-4789-3p hsa-miR-495-3p hsa-miR-497-5p hsa-miR-5003-3p hsa-miR-503-5p hsa-miR-506-5p hsa-miR-545-3p hsa-miR-548c-3p hsa-miR-548p hsa-miR-5589-3p hsa-miR-562
hsa-miR-5688 hsa-miR-5695 hsa-miR-5697 hsa-miR-577 hsa-miR-582-5p hsa-miR-600 hsa-miR-607 hsa-miR-6074 hsa-miR-627-3p hsa-miR-646 hsa-miR-6504-3p hsa-miR-6513-5p hsa-miR-6733-5p hsa-miR-6739-5p hsa-miR-6831-5p hsa-miR-6838-5p hsa-miR-6853-3p hsa-miR-7-1-3p hsa-miR-7-2-3p hsa-miR-708-3p hsa-miR-7109-3p hsa-miR-7157-5p hsa-miR-759 hsa-miR-887-5p hsa-miR-892c-5p
hsa-miR-92a-3p hsa-miR-92b-3p hsa-miR-936
